# Fat-smooth Muscle Cell

Organism: Homo sapiens
Source: Enrichr library Tabula Sapiens
Set type: marker genes of a cell type
Resource: https://tabula-sapiens-portal.ds.czbiohub.org/

Genes (99):
- RPL15 (ribosomal protein L15)
- RPS21 (ribosomal protein S21)
- CST3 (cystatin C)
- FLNA (filamin A)
- MT-CO3 (mitochondrially encoded cytochrome c oxidase III)
- RPS19 (ribosomal protein S19)
- PPP1R14A (protein phosphatase 1 regulatory inhibitor subunit 14A)
- RPL21 (ribosomal protein L21)
- RPL8 (ribosomal protein L8)
- TPT1 (tumor protein, translationally-controlled 1)
- SPARCL1 (SPARC like 1)
- RPL18A (ribosomal protein L18a)
- RPL32 (ribosomal protein L32)
- RPL11 (ribosomal protein L11)
- EIF1 (eukaryotic translation initiation factor 1)
- RPS28 (ribosomal protein S28)
- CALD1 (caldesmon 1)
- FTH1 (ferritin heavy chain 1)
- RPL37 (ribosomal protein L37)
- RPL23A (ribosomal protein L23a)
- FAU (FAU ubiquitin like and ribosomal protein S30 fusion)
- ACTG1 (actin gamma 1)
- MT-ND2 (mitochondrially encoded NADH dehydrogenase 2)
- CSRP1 (cysteine and glycine rich protein 1)
- RPS25 (ribosomal protein S25)
- MT2A (metallothionein 2A)
- RPL19 (ribosomal protein L19)
- RPL37A (ribosomal protein L37a)
- RPL13A (ribosomal protein L13a)
- ITGB1 (integrin subunit beta 1)
- RPL34 (ribosomal protein L34)
- S100A6 (S100 calcium binding protein A6)
- LPP (LIM domain containing preferred translocation partner in lipoma)
- LMOD1 (leiomodin 1)
- RPS8 (ribosomal protein S8)
- RPS18 (ribosomal protein S18)
- MT-ND4 (mitochondrially encoded NADH dehydrogenase 4)
- RPS13 (ribosomal protein S13)
- RPL29 (ribosomal protein L29)
- RPS16 (ribosomal protein S16)
- VIM (vimentin)
- RPL30 (ribosomal protein L30)
- RPL14 (ribosomal protein L14)
- MT-CO2 (mitochondrially encoded cytochrome c oxidase II)
- MYL9 (myosin light chain 9)
- TPM2 (tropomyosin 2)
- RPL9 (ribosomal protein L9)
- RGS5 (regulator of G protein signaling 5)
- RPS27 (ribosomal protein S27)
- RPLP1 (ribosomal protein lateral stalk subunit P1)
- RPS15 (ribosomal protein S15)
- FN1 (fibronectin 1)
- EEF1A1 (eukaryotic translation elongation factor 1 alpha 1)
- RPS27A (ribosomal protein S27a)
- RPL35A (ribosomal protein L35a)
- LGALS1 (galectin 1)
- MT-ND3 (mitochondrially encoded NADH dehydrogenase 3)
- RPS24 (ribosomal protein S24)
- SYNPO2 (synaptopodin 2)
- RPL36 (ribosomal protein L36)
- RPS3 (ribosomal protein S3)
- RPL38 (ribosomal protein L38)
- RPS23 (ribosomal protein S23)
- RPLP2 (ribosomal protein lateral stalk subunit P2)
- TPM1 (tropomyosin 1)
- MGP (matrix Gla protein)
- MT-ND1 (mitochondrially encoded NADH dehydrogenase 1)
- RPL5 (ribosomal protein L5)
- FOS (Fos proto-oncogene, AP-1 transcription factor subunit)
- MYH11 (myosin heavy chain 11)
- RPS14 (ribosomal protein S14)
- FTL (ferritin light chain)
- RPS3A (ribosomal protein S3A)
- ACTA2 (actin alpha 2, smooth muscle)
- DSTN (destrin, actin depolymerizing factor)
- RPL41 (ribosomal protein L41)
- ADIRF (adipogenesis regulatory factor)
- CRYAB (crystallin alpha B)
- MT-CYB (mitochondrially encoded cytochrome b)
- HSPB1 (heat shock protein family B (small) member 1)
- PLN (phospholamban)
- RPL27A (ribosomal protein L27a)
- CNN1 (calponin 1)
- HSPA1A (heat shock protein family A (Hsp70) member 1A)
- PTMA (prothymosin alpha)
- MT-CO1 (mitochondrially encoded cytochrome c oxidase I)
- COXFA4 (cytochrome c oxidase associated subunit FA4)
- RPS2 (ribosomal protein S2)
- IGFBP7 (insulin like growth factor binding protein 7)
- RPS11 (ribosomal protein S11)
- RPS6 (ribosomal protein S6)
- RPL3 (ribosomal protein L3)
- RPS4X (ribosomal protein S4 X-linked)
- SELENOM (selenoprotein M)
- C11orf96 (chromosome 11 open reading frame 96)
- TAGLN (transgelin)
- MT-ATP6 (mitochondrially encoded ATP synthase 6)
- RPL7A (ribosomal protein L7a)
- MYL6 (myosin light chain 6)
